Organism: Homo sapiens
Source: Enrichr library Rummagene signatures
Set type: gene sets mined from supplementary tables of open-access papers
Resource: https://rummagene.com/

Labelled up (1071):
TNFSF10, CSPG5, CCDC124, VWA1, DIRAS1, ANXA2P2, TMEM98, MRPL3, CA8, SCYL3, CD44, PRKCZ, DAD1, TESC, CAPZB, DCAF4L1, C2CD4B, RTL8C, PIK3AP1, MTMR11, CCND2, TRPM5, BOLA3, SPINK1, MGP,
CETN2, CNN2, LYRM4, ZNF593, YPEL3, GOLIM4, EFCAB5, CD276, PTTG1IP, CXCL2, LAD1, PPME1, ATP2B4, UBB, SERTAD1, RNF181, JAGN1, EXOC7, CCDC12, ASIC2, PPP3CC, MRPS24, FASTKD5, MAPK7, PEG3,
ZNF8, TSPAN8, NFKBIA, GAS2, CENPV, PTGFR, SLC38A1, ITPKC, PRXL2B, ST6GAL1, PLAU, PMM1, SLC35B1, PPP1R3B, TRAF4, ANKS1B, PTK7, TIPARP, NDUFS8, PKM, NEURL3, TSPO, LNP1, RPL22L1, RNF24,
BLTP2, GPAM, ATP5MC1, PGAM2, MYO1C, LMO1, RUNX1, MED25, SCGB2A2, KAT2A, DLL4, PRKD2, OSTC, RAB3A, TM4SF4, GULP1, IL5RA, WDR55, RAB34, MPC2, PEX16, CPA2, LTBP4, TBC1D1, PARK7,
ARHGDIA, MYDGF, RPS19BP1, ZYX, POLR2J, ACTA2, GJB1, ATRIP, GOT2, MBD3, STAB1, FKBP11, LGALS3, PSMB9, PIDD1, MFAP2, CNN3, GPR176, HEY1, SLC12A9, CDC42SE1, DNM2, ATP1B1, KNTC1, DSG2,
TOMM22, PMM2, SH3BGRL3, PXDN, GNL3, ZC3HC1, LUM, LMAN2L, SNX22, SYNGR4, MINDY3, PPP1R15A, UNC5A, VPS16, AFMID, ABL1, ZNF208, KIAA0513, FARSB, SLC15A1, SNAPC5, GBP3, RASD1, RAB30, OSCP1,
COL1A2, GBP2, DBN1, THBS2, DHX30, IPO4, NOSIP, TXNL4A, PRKG1, TULP2, LAMB1, ALYREF, ADCY2, EMP3, RBP1, NAA11, PLA2G4A, RALGAPA2, ISL1, AMACR, RHOB, RGS7, MAGED1, LMNB2, SELENOM,
COX10, RTL8B, APOL1, ELF3, KCNT2, PMAIP1, AGT, FASTK, CAV1, RAB8A, TRAPPC1, DAPK1, TNS2, FABP5, TGM2, FAT1, CA2, BCAT2, DNMT3A, EIF5AL1, LDB2, SPRTN, RTL8A, NIM1K, DDAH2,
TRO, MAP4K4, KSR2, POLR1E, TM7SF2, AKR1C1, PNP, SIAH2, FKBP9, CASP8, PSMB6, ST6GALNAC5, STAG3, EZH2, HIGD1A, TUFM, STON2, ZNF91, USP43, EIF3I, TMEM134, PITPNA, EPS8, NOTCH2, CXCL6,
UQCRC1, APOBEC3B, FOSL1, ALKBH4, PEMT, PRRG4, PEPD, ITGA2, WWTR1, LPCAT1, FAM167A, TJP2, WDCP, UQCC4, CLEC2D, CREM, LRTOMT, GPLD1, UBTD2, KRTCAP3, EBP, ATP11A, AOX1, NFATC2IP, GGCX,
SRRT, SELENOI, SEPSECS, SPA17, HGF, NUDC, HDHD5, LMF2, ARRDC3, GLYCTK, ITM2A, FER1L5, CPA1, PLXNA4, RAP2B, PEG10, ANO6, JAG1, CCR10, FRMD4B, TIMM50, BACE2, PNPLA6, IGSF1, SPTSSA,
APOBEC3F, ARAP2, SNRPB, LDAF1, BLNK, RTKN, PRPH2, HMGN5, AURKAIP1, LCN10, LIPG, TENT5A, CKS2, CD36, GRIP1, KIAA0040, IRGQ, CFAP206, CXCL5, TM4SF1, SLC37A1, TSPAN9, PTP4A3, TMEM219, PLXNB1,
NOMO2, TIPE2, NFKBIE, ENDOV, CLDN3, TLCD1, GAPDH, RASA2, STOML2, CCNJ, ZNF672, B4GALT1, IL1RAP, TLL2, DNAAF11, BAIAP3, SCNM1, ADAM19, ZNF729, UBA7, ZC3H12A, FAM3B, METTL1, SASH1, GLIPR2,
GPATCH3, ZDHHC9, PROM1, NDUFB7, ADGRA3, SLC25A42, FSTL5, ADAM17, ACYP1, SLC39A4, NHP2, ARF5, FFAR2, CFTR, IGSF9, LARGE2, RIIAD1, KHDC1L, CTSS, DOK4, CIB1, MPL, TGIF1, CLPTM1, CTPS1,
MRPL4, PDLIM4, TMEM161A, CAMK4, SLC35F1, COASY, BTBD2, MAD1L1, MRPS26, S100A14, TRAM2, TTYH3, FRK, CSMD3, ECSIT, SLC20A2, MOV10, FAM234A, KDM5C, APBB2, FXYD3, SF3B5, ZNF107, ZNF333, TAF6L,
RRAS, ZNF335, TMC5, RGS12, PABPC4, MED16, NUP214, PLD3, BLVRB, NRP1, TSPAN17, TPPP3, MED15, TAGLN, PCK1, STK25, PRICKLE1, IGF2BP2, MECOM, KLB, DSEL, CCDC8, PRSS12, YRDC, KLF4,
CCAR1, DEXI, LAMA3, DMAP1, LIPT2, VMP1, DKK3, GP2, SEMA3A, PFAS, TUBB1, ENTR1, AKR1C4, CHCHD5, SMAP1, LRRC24, PDIA5, NDOR1, TBC1D23, GRWD1, CUL9, SLC35B4, PLPP1, CRISPLD2, DUOX2,
INO80C, ABCB1, ENDOG, PTGS2, OAS3, PDGFA, BIN1, PRSS3P2, LRSAM1, H1-1, IL4I1, NOCT, SERPINH1, OBSCN, ABHD16A, EXT1, PLD6, IFT43, YJU2B, CYP2J2, NME1, TPH1, DCAF4, BTC, CNDP2,
KLHL41, APOL2, ORMDL2, NANS, TIMM17B, SPOUT1, TXNDC15, CTDSP1, NOMO1, DCAF4L2, EPHA4, NRM, YBX3, PLEKHA5, TMEM250, S100A11, DIABLO, SHF, TCTN2, ZFHX3, MLF1, NHEJ1, KLHL1, MVB12A, SERPINB8,
NDUFS4, CLPS, GIPC2, GADD45G, MMACHC, ADARB1, RAB11B, LMAN2, ZNHIT2, NR5A2, SOX11, NT5DC2, MIOS, ZNF558, ELL2, CCDC157, TMEM141, DLK1, AKR1C2, NRDE2, ADCY5, SMDT1, MRPS23, MYL6, CCDC167,
PIRT, LMCD1, FRMD8P1, EIF5A, GPC6, JPT1, ADPRS, H2AC20, OTUB1, CTRB2, NOC4L, PSME2, SLC27A5, CELA3B, PRMT1, CSNK1G1, BIRC3, FGB, PPP2R2B, CENPB, CSTPP1, RPN2, EIF3F, NDUFV3, NSUN7,
HHATL, DDA1, RBP4, MAP3K13, TOR4A, CXCL3, RAB3B, COX7A1, ZDHHC3, CLEC4A, PHF5A, RPL39L, SIK2, RRBP1, TNFRSF11B, MCAT, SLX4, DEGS2, BBLN, IGDCC4, IL13RA2, PITPNC1, CZIB, POLR2J2, SCGB2A1,
LAMA2, MFAP4, GMPPA, CPB1, PPP1CA, HOMER2, HS3ST1, CCDC149, UGT2A3, TNFAIP3, NCMAP, VPS72, COX15, SUPT5H, CYSTM1, FUT2BP, FRMD8, MAB21L4, TMEM120B, PRSS3, NRP2, VDR, SEC24C, PIM2, H1-4,
SLC39A13, COL5A1, RNF207, NPRL2, DENND2B, EFTUD2, ATP5MC3, LEF1, ECEL1, PRDX2, POMT2, NYNRIN, MT2A, TTC39C, FCGRT, PFDN2, HYAL3, NCCRP1, CELA3A, APOBEC3H, PPIB, NRBP1, DPM3, PARPBP, KRT80,
WNT5A, MBOAT4, DOT1L, PLOD1, ARPC4, MROH8, NME3, TRIM14, TLL1, REL, SLC3A2, NECTIN4, CNIH2, NME7, NDUFAF5, NFKBIB, B9D2, SLC39A7, MTM1, TNFAIP6, PDLIM3, SOAT1, C2CD4A, SIDT2, GALE,
NOL11, IER2, LCORL, BEST3, HEXD, IQGAP2, MLH1, ACTA1, GPC3, COPG1, SINHCAF, PRRG2, EHD1, NINJ1, TMPRSS6, MTLN, SWSAP1, ZNF532, INSR, NAMPT, S100A6, WDR82, KPTN, CFC1B, CLDN7,
ADGRL2, ATG2A, VPS25, NELFCD, GSTT1, COL16A1, FANCE, PALMD, PSMG3, BMPR1B, LARGE1, SYCN, JAK3, ZNF99, TBL3, NOMO3, AKAP13, RIPK2, SHKBP1, LMF1, TDG, CCDC13, MSI2, PRSS1, DDAH1,
CYRIA, IFIH1, APOBEC3D, AMOTL1, EYA2, CACNB2, ADK, ALK, PNLIPRP1, TMEM67, TMEM163, RIBC1, KLHL8, LYSMD1, MARCKSL1, CHST8, FMO4, PDHB, IP6K2, PTPRH, SMOC1, CAMK1G, TOMT, NLN, LDHA,
PES1, MRPL43, DYNC2I2, ZNF180, HMGB3, UNC13A, MYBPHL, IFIT3, ITGAE, ZNF704, TMEM175, EIF4E2, GAP43, SEC13, ST14, KDELR3, DMD, ALG14, ENG, SRA1, SLC43A2, ANXA2, NCS1, KIF26B, FABP5P3,
RHOF, PRORP, GCH1, CD9, PRSS8, MAP6, SLC18B1, APOBEC2, SRPRB, MAP7D3, SYTL1, ZDHHC12, IL13RA1, SHISA2, STIMATE, VARS1, UBE2F, POGLUT2, DAP, ZCCHC2, THOC6, LEAP2, CYB5R4, POLR2J3, SV2B,
AKNAD1, DEPDC5, STAT2, ARL16, SOD2, HNMT, TFPI, MLST8, CHEK1, IGSF21, ITGA5, RNPEP, DDX31, MAGEL2, CDKN1C, ZNF670, PER1, CTSZ, DSC2, TTC9, JUNB, NPNT, TRPC4AP, B9D1, MRPL14,
STK32A, SDR16C5, SLC25A22, CTRB1, TUBA1C, ARRDC2, NFKB2, INPP5A, CAV2, IGSF3, ATP2A2, MOB2, CYBC1, HIF3A, GINS3, LRP5, APOL4, COA3, PRSS2, SMYD3, SV2C, UBFD1, NFIB, DTX4, APBA3,
CFC1, MGAT1, EGFR, PRG4, LRRN2, CRYBB2, PPP2R1A, ZNF557, KRT19, TMEM45B, TNC, MEST, TCEAL7, CRYM, CEMIP2, ITGB1, CCDC40, B3GALT4, LMO7, RMC1, ANKRD42, EZR, CAPG, MKS1, SIL1,
PFKL, PLEK2, ARHGEF1, ZNRF1, RCN3, S100A16, ZNF438, ARPC1B, TLCD2, NSMF, CXCL1, TAP2, PCDH17, KMO, CNGA1, FUT2, WWC2, NCAPG2, RBAK, HS3ST2, PLPP2, PDIA4, PTPRE, UBALD2, TRIB1,
CLEC11A, GGA3, ZNF263, KHDC1, IKBKE, CD27, RNF121, RGS4, PLK3, ENAM, PSENEN, SLC1A5, TECR, PKN3, SYNGR1, DNPH1, NDUFS5, ARHGAP1, MT1X, ZNF136, BAZ1A, ADAMTS1, SP140, CAPSL, GFOD2,
HSPA2, TWF2, SHC3, SMARCD2, PSMB5, BANF1, VPS28, TRPV6, DRG1, TFG, CCL28, ST8SIA1, RAD9A, IDH3G, SNX12, CD72, FAM114A1, CPA4, DUOXA2, DYNLT1, GHSR, PDK4, MMP16, S100A13, AKR1C3,
MVP, NECTIN1, PMPCA, STRN4, APOBEC3G, RABAC1, POLR3D, FHDC1, TMSB10, DPM2, MSC, RHOU, SLC28A3, PAK4, FAU, GBP1, UACA, RASGRP3, ATPAF2, TSNAXIP1, BRICD5, ADGRL1, LAMC2, RHBDD3, P3H4,
NT5C, FLNA, SLC44A4, CCDC141, HID1, ADGRB2, CFL1, SPATA17, NTRK2, VIL1, IL17RE, MOB3B, DPEP1, CHST3, DYNLT2B, PNKD, EPPK1, RNF7, IL7, FARP1, KPNA2, ETV1, SLC5A6, CLTRN, TMEM258,
ODC1, ARRDC1, UCP2, KCNV1, ATP6V1F, RABL2A, NAT14, AXL, GRIPAP1, TAF10, NXT2, RELB, YWHAE, TSC22D1, PCSK1, PTPRS, FRY, CTRC, TRMT1, PFKP, LLGL1, VAPB, SH3RF1, PPP5C, PPTC7,
RNF103, JOSD1, CARS2, ANGPTL1, DLG4, PSMC4, DNAL1, CCDC28B, MGST1, SORBS1, TEN1, SLC38A10, NFATC4, DPP10, TMEM45A, ARSB, RANBP3, RAB24, TUBB4B, TPD52L1, SIRT2, SFXN2, GRPR, QPCTL, SULF1,
SP140L, LAMB3, PAPPA, IAPP, COPE, INSYN2A, OGN, ETFB, CDC37, GSTZ1, ODAD4, GTF2B, ASGR1, GTF3C1, NOP9, GRB2, ATG4D, NCAPG, FANK1, APEX1, NOS1AP, FLII, MAGED2, KXD1, SLC16A1,
TBC1D17, IER3, PKHD1, SPACDR, DPP9, CALR, CNTN3, BBS5, PSKH1, ADCK5, MET, REM2, ZNF853, PPIC, NTNG2, EFHC1, CARD11, GABPB1, PI4K2B, PTRHD1, HMOX2, TNFAIP2, APOL3, MCRIP1, PCIF1,
KLK1, RABL2B, NCOA7, FAM76B, YIF1B, USP10, SNRPD1, ATG4B, ADSL, ADCY6, TMTC4, BAD, IL17RA, PLA2G15, ASL, PHLPP1, ZFP36, SLC22A17, LRRC46, CCT3, FAP

Gene set: PMC7471622-mmc4.xlsx-beta Cell aging-Table S4 Lists Of Genes Up And Down Regulated In Beta Cells With Aging FC Over 3 FDR 5 Only Genes With Reads In More Than 10 Of Cells
Study: PMC7471622
